Organism: Macaca mulatta
Source: Gene Ontology annotations
Aspect: cellular component
Evidence codes: IBA biological aspect of ancestor; IEA electronic annotation

Genes annotated directly (5):
- ITGB5: part of, IBA
- ITGA8: part of, IBA; IEA
- ITGB8: part of, IBA
- ITGBL1: part of, IBA
- ITGB3: part of, IBA; IEA

Genes annotated directly: part of, IEA; IBA (6):
ITGB1, ITGB4, ITGB2, ITGA7, ITGB7, ITGA3

Genes annotated directly: part of, IEA (15):
ITGA1, ITGA10, ITGA11, ITGA2, ITGA2B, ITGA4, ITGA5, ITGA6, ITGA9, ITGAD, ITGAE, ITGAL, ITGAM, ITGAV, NCBP3

Further genes annotated to more specific terms (2):
ITGB6 EMILIN1

GO term: integrin complex
A protein complex that is composed of one alpha subunit and one beta subunit, both of which are members of the integrin superfamily of cell adhesion receptors; the complex spans the plasma membrane and binds to extracellular matrix ligands, cell-surface ligands, and soluble ligands.
Identifier: GO:0008305
Parent terms: is a protein complex involved in cell adhesion; is a plasma membrane signaling receptor complex
Child terms with annotated genes: integrin alpha1-beta1 complex (2); integrin alpha2-beta1 complex (2); integrin alpha3-beta1 complex (2); integrin alpha4-beta1 complex (3); integrin alpha4-beta7 complex (2); integrin alpha5-beta1 complex (2); integrin alpha6-beta1 complex (2); integrin alpha6-beta4 complex (1); integrin alpha9-beta1 complex (2); integrin alpha10-beta1 complex (2); integrin alpha11-beta1 complex (2); integrin alphav-beta1 complex (2); integrin alphav-beta3 complex (2); integrin alphav-beta5 complex (2); integrin alphav-beta6 complex (2); integrin alphav-beta8 complex (2); integrin alphaL-beta2 complex (2); integrin alphaM-beta2 complex (2); integrin alphaX-beta2 complex (2); integrin alphaD-beta2 complex (1); integrin alphaE-beta7 complex (2); integrin alphaIIb-beta3 complex (2)
